# PMC2789670__F5

Organism: Homo sapiens
Source: Harmonizome dataset PFOCR Pathway Figure Associations 2024
Set type: pathway
Association: protein-pathway associations extracted from figures in published literature
Measurement: association by literature curation

Summary of glutathione (l-Gamma-glutamyl-l-cysteinylglycine, GSH) homeostasis pathway identified in C (Pathway Figure Optical Character Recognition, )

Genes (8):
- BACH1 (BTB domain and CNC homolog 1)
- GCLC (glutamate-cysteine ligase catalytic subunit)
- GCLM (glutamate-cysteine ligase modifier subunit)
- GLRX (glutaredoxin)
- GSR (glutathione-disulfide reductase)
- GSS (glutathione synthetase)
- KEAP1 (kelch like ECH associated protein 1)
- MAFF (MAF bZIP transcription factor F)

Study: PMC2789670
Link: https://pfocr.wikipathways.org/figures/PMC2789670__F5.html
